microRNA set: negative regulation of protein kinase activity (GO:0006469)
Species: Mus musculus
Database: miEAA, GO Annotations indirect mature

microRNAs (145):
mmu-let-7a-5p, mmu-let-7b-5p, mmu-let-7c-5p, mmu-let-7d-5p, mmu-let-7e-5p, mmu-let-7f-5p, mmu-let-7g-5p, mmu-let-7i-5p, mmu-miR-101a-3p, mmu-miR-103-3p, mmu-miR-10a-5p, mmu-miR-10b-5p, mmu-miR-1192, mmu-miR-1195, mmu-miR-1199-5p, mmu-miR-124-3p, mmu-miR-126a-3p, mmu-miR-128-3p, mmu-miR-129-5p, mmu-miR-1306-5p, mmu-miR-136-5p, mmu-miR-137-3p, mmu-miR-138-5p, mmu-miR-142a-3p, mmu-miR-144-3p,
mmu-miR-146a-5p, mmu-miR-149-5p, mmu-miR-150-5p, mmu-miR-155-5p, mmu-miR-15a-5p, mmu-miR-17-5p, mmu-miR-181a-5p, mmu-miR-181b-5p, mmu-miR-182-5p, mmu-miR-183-5p, mmu-miR-185-5p, mmu-miR-1894-5p, mmu-miR-1943-5p, mmu-miR-1946a, mmu-miR-1958, mmu-miR-1961, mmu-miR-1983, mmu-miR-199a-3p, mmu-miR-19a-3p, mmu-miR-19b-3p, mmu-miR-202-3p, mmu-miR-204-5p, mmu-miR-214-3p, mmu-miR-223-3p, mmu-miR-24-2-5p,
mmu-miR-24-3p, mmu-miR-26a-5p, mmu-miR-297a-5p, mmu-miR-297b-3p, mmu-miR-297b-5p, mmu-miR-297c-5p, mmu-miR-29b-1-5p, mmu-miR-301b-3p, mmu-miR-3061-3p, mmu-miR-3065-5p, mmu-miR-3072-3p, mmu-miR-3079-3p, mmu-miR-3086-3p, mmu-miR-3089-5p, mmu-miR-3093-5p, mmu-miR-30a-5p, mmu-miR-30b-5p, mmu-miR-30c-5p, mmu-miR-30d-5p, mmu-miR-30e-5p, mmu-miR-3102-3p, mmu-miR-324-3p, mmu-miR-329-3p, mmu-miR-331-5p, mmu-miR-335-5p,
mmu-miR-339-5p, mmu-miR-340-5p, mmu-miR-342-5p, mmu-miR-344d-3p, mmu-miR-344e-3p, mmu-miR-344g-3p, mmu-miR-3473a, mmu-miR-3473c, mmu-miR-34b-5p, mmu-miR-362-3p, mmu-miR-362-5p, mmu-miR-369-3p, mmu-miR-374b-5p, mmu-miR-374c-5p, mmu-miR-384-5p, mmu-miR-410-3p, mmu-miR-410-5p, mmu-miR-412-3p, mmu-miR-425-5p, mmu-miR-448-3p, mmu-miR-450b-5p, mmu-miR-466a-3p, mmu-miR-466d-3p, mmu-miR-466d-5p, mmu-miR-466e-3p,
mmu-miR-466f, mmu-miR-466f-3p, mmu-miR-466f-5p, mmu-miR-466h-5p, mmu-miR-466i-5p, mmu-miR-466j, mmu-miR-466k, mmu-miR-466l-5p, mmu-miR-466m-3p, mmu-miR-466m-5p, mmu-miR-466n-3p, mmu-miR-466n-5p, mmu-miR-466o-3p, mmu-miR-467e-5p, mmu-miR-467g, mmu-miR-467h, mmu-miR-495-3p, mmu-miR-496a-3p, mmu-miR-511-3p, mmu-miR-541-5p, mmu-miR-546, mmu-miR-615-5p, mmu-miR-665-3p, mmu-miR-669d-5p, mmu-miR-669e-5p,
mmu-miR-669f-3p, mmu-miR-669i, mmu-miR-669j, mmu-miR-669m-3p, mmu-miR-669m-5p, mmu-miR-677-5p, mmu-miR-690, mmu-miR-694, mmu-miR-706, mmu-miR-709, mmu-miR-741-3p, mmu-miR-743a-3p, mmu-miR-743b-3p, mmu-miR-758-3p, mmu-miR-7b-5p, mmu-miR-804, mmu-miR-882, mmu-miR-9-5p, mmu-miR-96-5p, mmu-miR-98-5p
